GO term: rRNA primary transcript binding
Species: Escherichia coli K-12
Database: Gene Ontology annotations
Description: Binding to an unprocessed ribosomal RNA transcript.
Identifier: GO:0042134
Synonyms: pre-rRNA binding
Parent terms: is a rRNA binding
Aspect: molecular function
Evidence codes: IDA direct assay

Genes annotated directly (1):
- suhB (Nus factor SuhB): enables, IDA PMID:31020314; IDA PMID:31127279
